# GW301784X

Organism: Homo sapiens
Source: Probes & Drugs

Targets (17):
- AAK1 (AP2 associated kinase 1): inhibitor; biochemical pActivity 5.74
- BMP2K (BMP2 inducible kinase): inhibitor; biochemical pActivity 5.74
- CAMK1G (calcium/calmodulin dependent protein kinase IG): inhibitor; biochemical pActivity 5.78
- CDK1 (cyclin dependent kinase 1): biochemical pActivity 7.22
- CDK16 (cyclin dependent kinase 16): inhibitor; biochemical pActivity 7.28
- CDK17 (cyclin dependent kinase 17): inhibitor; biochemical pActivity 6.67
- CDK2 (cyclin dependent kinase 2): inhibitor; biochemical pActivity 7.06
- CDKL5 (cyclin dependent kinase like 5): inhibitor; biochemical pActivity 6.77
- CLK1 (CDC like kinase 1): inhibitor; biochemical pActivity 6.06
- CLK4 (CDC like kinase 4): inhibitor; biochemical pActivity 6.21
- CSNK2A1 (casein kinase 2 alpha 1): inhibitor; biochemical pActivity 6.92
- CSNK2A2 (casein kinase 2 alpha 2): inhibitor; biochemical pActivity 7.19
- CSNK2A3 (casein kinase 2 alpha 3): inhibitor; biochemical pActivity 6.92
- TBK1 (TANK binding kinase 1): biochemical pActivity 6.6
- TGFBR2 (transforming growth factor beta receptor 2): inhibitor; biochemical pActivity 6.09
- TTK (TTK protein kinase): inhibitor; biochemical pActivity 6.01
- ULK1 (unc-51 like autophagy activating kinase 1): inhibitor; biochemical pActivity 5.9
